positive regulation of tumor necrosis factor-mediated signaling pathway
Bos taurus, Gene Ontology annotations

Any process that activates or increases the frequency, rate or extent of tumor necrosis factor-mediated signaling pathway.

Identifier: GO:1903265
Synonyms: positive regulation of tumor necrosis factor-mediated signalling pathway; up regulation of tumor necrosis factor-mediated signaling pathway; up regulation of tumor necrosis factor-mediated signalling pathway; up-regulation of tumor necrosis factor-mediated signaling pathway; up-regulation of tumor necrosis factor-mediated signalling pathway; upregulation of tumor necrosis factor-mediated signaling pathway
Parent terms: is a positive regulation of cytokine-mediated signaling pathway; is a regulation of tumor necrosis factor-mediated signaling pathway
Regulates: positively regulates tumor necrosis factor-mediated signaling pathway
Aspect: biological process
Evidence codes: IBA biological aspect of ancestor; IEA electronic annotation

Genes annotated directly (1):
- CPNE1 (copine 1): involved in, IBA

Genes annotated directly: involved in, IEA (6):
- ADAM17 (ADAM metallopeptidase domain 17)
- RIPK1 (receptor interacting serine/threonine kinase 1)
- LAPTM5 (lysosomal protein transmembrane 5)
- TRAF2 (TNF receptor associated factor 2)
- ADAM10 (ADAM metallopeptidase domain 10)
- MMP8 (matrix metallopeptidase 8)
